# amino acid transport complex (GO:1990184)

Organism: Homo sapiens
Source: miEAA, GO Annotations indirect mature

microRNAs (271):
hsa-miR-10a-5p, hsa-miR-122-5p, hsa-miR-1224-3p, hsa-miR-1226-5p, hsa-miR-1227-5p, hsa-miR-1237-5p, hsa-miR-1249-5p, hsa-miR-1255a, hsa-miR-1255b-5p, hsa-miR-126-3p, hsa-miR-1260a, hsa-miR-1260b, hsa-miR-1264, hsa-miR-1273h-5p, hsa-miR-1285-3p, hsa-miR-1292-5p, hsa-miR-1295a, hsa-miR-132-5p, hsa-miR-140-3p, hsa-miR-149-3p, hsa-miR-1539, hsa-miR-15a-5p, hsa-miR-15b-5p, hsa-miR-16-5p, hsa-miR-181a-2-3p,
hsa-miR-184, hsa-miR-185-3p, hsa-miR-186-5p, hsa-miR-1908-5p, hsa-miR-193a-3p, hsa-miR-193b-3p, hsa-miR-194-3p, hsa-miR-195-5p, hsa-miR-205-3p, hsa-miR-2115-3p, hsa-miR-214-3p, hsa-miR-219b-5p, hsa-miR-22-3p, hsa-miR-223-3p, hsa-miR-24-1-5p, hsa-miR-24-2-5p, hsa-miR-26b-5p, hsa-miR-28-5p, hsa-miR-296-3p, hsa-miR-296-5p, hsa-miR-29b-2-5p, hsa-miR-3065-3p, hsa-miR-30a-5p, hsa-miR-30b-3p, hsa-miR-30b-5p,
hsa-miR-30c-5p, hsa-miR-30d-5p, hsa-miR-30e-5p, hsa-miR-3126-5p, hsa-miR-3133, hsa-miR-3135a, hsa-miR-3136-3p, hsa-miR-3139, hsa-miR-3148, hsa-miR-3154, hsa-miR-3155a, hsa-miR-3155b, hsa-miR-3173-3p, hsa-miR-3179, hsa-miR-3180, hsa-miR-3180-3p, hsa-miR-3187-3p, hsa-miR-3187-5p, hsa-miR-3189-3p, hsa-miR-3192-5p, hsa-miR-3196, hsa-miR-3199, hsa-miR-3202, hsa-miR-338-3p, hsa-miR-33a-5p,
hsa-miR-33b-5p, hsa-miR-3611, hsa-miR-3612, hsa-miR-3619-5p, hsa-miR-3661, hsa-miR-3664-3p, hsa-miR-3689a-3p, hsa-miR-3689b-3p, hsa-miR-3689c, hsa-miR-3689d, hsa-miR-383-3p, hsa-miR-3911, hsa-miR-3929, hsa-miR-3934-3p, hsa-miR-3937, hsa-miR-412-3p, hsa-miR-4260, hsa-miR-4264, hsa-miR-4267, hsa-miR-4270, hsa-miR-4271, hsa-miR-4285, hsa-miR-4302, hsa-miR-4311, hsa-miR-4434,
hsa-miR-4435, hsa-miR-4436a, hsa-miR-4441, hsa-miR-4443, hsa-miR-4471, hsa-miR-4475, hsa-miR-4476, hsa-miR-4478, hsa-miR-4481, hsa-miR-4488, hsa-miR-449b-3p, hsa-miR-4510, hsa-miR-4515, hsa-miR-4516, hsa-miR-4530, hsa-miR-4531, hsa-miR-4650-5p, hsa-miR-4663, hsa-miR-4668-5p, hsa-miR-4690-5p, hsa-miR-4691-3p, hsa-miR-4697-3p, hsa-miR-4697-5p, hsa-miR-4700-3p, hsa-miR-4701-5p,
hsa-miR-4704-3p, hsa-miR-4706, hsa-miR-4709-5p, hsa-miR-4711-5p, hsa-miR-4716-3p, hsa-miR-4722-5p, hsa-miR-4723-5p, hsa-miR-4725-3p, hsa-miR-4728-5p, hsa-miR-4734, hsa-miR-4745-5p, hsa-miR-4747-5p, hsa-miR-4749-5p, hsa-miR-4755-3p, hsa-miR-4779, hsa-miR-4781-5p, hsa-miR-4796-3p, hsa-miR-4797-5p, hsa-miR-484, hsa-miR-485-5p, hsa-miR-493-3p, hsa-miR-5000-3p, hsa-miR-5008-5p, hsa-miR-504-3p, hsa-miR-513b-3p,
hsa-miR-5186, hsa-miR-5187-5p, hsa-miR-5189-5p, hsa-miR-5195-5p, hsa-miR-5196-5p, hsa-miR-5197-3p, hsa-miR-532-3p, hsa-miR-542-3p, hsa-miR-548ag, hsa-miR-548ai, hsa-miR-548ba, hsa-miR-548c-3p, hsa-miR-548s, hsa-miR-551b-5p, hsa-miR-5584-5p, hsa-miR-5693, hsa-miR-5698, hsa-miR-570-5p, hsa-miR-5700, hsa-miR-5703, hsa-miR-574-5p, hsa-miR-586, hsa-miR-588, hsa-miR-598-3p, hsa-miR-604,
hsa-miR-6085, hsa-miR-612, hsa-miR-6127, hsa-miR-6129, hsa-miR-6130, hsa-miR-6133, hsa-miR-6165, hsa-miR-619-5p, hsa-miR-625-5p, hsa-miR-626, hsa-miR-631, hsa-miR-647, hsa-miR-6499-3p, hsa-miR-650, hsa-miR-6506-5p, hsa-miR-6509-3p, hsa-miR-6512-3p, hsa-miR-6515-5p, hsa-miR-658, hsa-miR-663a, hsa-miR-665, hsa-miR-671-5p, hsa-miR-6720-5p, hsa-miR-6721-5p, hsa-miR-6724-5p,
hsa-miR-6728-5p, hsa-miR-6731-5p, hsa-miR-6734-5p, hsa-miR-6754-5p, hsa-miR-6755-5p, hsa-miR-6757-5p, hsa-miR-6760-5p, hsa-miR-6762-3p, hsa-miR-6773-5p, hsa-miR-6777-5p, hsa-miR-6778-3p, hsa-miR-6779-5p, hsa-miR-6780a-5p, hsa-miR-6780b-5p, hsa-miR-6781-5p, hsa-miR-6785-5p, hsa-miR-6786-3p, hsa-miR-6787-5p, hsa-miR-6791-3p, hsa-miR-6794-5p, hsa-miR-6797-5p, hsa-miR-6799-5p, hsa-miR-6813-5p, hsa-miR-6816-5p, hsa-miR-6820-5p,
hsa-miR-6821-5p, hsa-miR-6823-5p, hsa-miR-6825-5p, hsa-miR-6828-5p, hsa-miR-6829-3p, hsa-miR-6829-5p, hsa-miR-6834-5p, hsa-miR-6836-3p, hsa-miR-6844, hsa-miR-6846-3p, hsa-miR-6851-5p, hsa-miR-6853-5p, hsa-miR-6854-5p, hsa-miR-6860, hsa-miR-6870-5p, hsa-miR-6875-5p, hsa-miR-6876-5p, hsa-miR-6877-5p, hsa-miR-6882-3p, hsa-miR-6883-5p, hsa-miR-6884-5p, hsa-miR-6889-5p, hsa-miR-6890-3p, hsa-miR-6891-5p, hsa-miR-7-5p,
hsa-miR-708-5p, hsa-miR-7106-5p, hsa-miR-7111-5p, hsa-miR-7155-3p, hsa-miR-7160-3p, hsa-miR-7160-5p, hsa-miR-7515, hsa-miR-761, hsa-miR-765, hsa-miR-769-5p, hsa-miR-7847-3p, hsa-miR-7851-3p, hsa-miR-7977, hsa-miR-8052, hsa-miR-8059, hsa-miR-8068, hsa-miR-8085, hsa-miR-873-5p, hsa-miR-92a-3p, hsa-miR-92b-5p, hsa-miR-9500
